Organism: Homo sapiens
Source: Human Protein Atlas (part 2 of 2)

Genes, continued:
- IGKV3D-7 (immunoglobulin kappa variable 3D-7): (tissue enhanced, 4.3 nTPM)
- IGKV3OR2-268: (tissue enhanced, 93.9 nTPM)
- IGKV4-1: (tissue enhanced, 1690.4 nTPM)
- IGKV5-2: (tissue enhanced, 33.6 nTPM)
- IGKV6-21: (tissue enhanced, 90.9 nTPM)
- IGKV6D-21: (group enriched, 62.6 nTPM)
- IGKV6D-41: (tissue enhanced, 3.1 nTPM)
- IGLC1: (tissue enhanced, 3069.3 nTPM)
- IGLC2: (tissue enhanced, 9136.9 nTPM)
- IGLC3: (tissue enhanced, 3846.9 nTPM)
- IGLC7: (tissue enhanced, 84.0 nTPM)
- IGLJ1: (group enriched, 94.1 nTPM)
- IGLJ2: (tissue enhanced, 246.0 nTPM)
- IGLJ3: (group enriched, 519.9 nTPM)
- IGLJ4: (group enriched, 1.8 nTPM)
- IGLJ6: (group enriched, 6.3 nTPM)
- IGLJ7: (tissue enhanced, 11.5 nTPM)
- IGLL5: (tissue enhanced, 384.8 nTPM)
- IGLV1-44: (tissue enhanced, 563.1 nTPM)
- IGLV1-47: (tissue enhanced, 662.3 nTPM)
- IGLV1-50: (tissue enhanced, 15.4 nTPM)
- IGLV1-51: (tissue enhanced, 1231.3 nTPM)
- IGLV10-54: (group enriched, 303.0 nTPM)
- IGLV2-11: (tissue enhanced, 1449.0 nTPM)
- IGLV2-14: (tissue enhanced, 2450.3 nTPM)
- IGLV2-18: (tissue enhanced, 253.4 nTPM)
- IGLV2-23: (tissue enhanced, 649.4 nTPM)
- IGLV2-33: (tissue enhanced, 4.0 nTPM)
- IGLV2-8: (tissue enhanced, 1068.4 nTPM)
- IGLV3-1: (tissue enhanced, 1153.2 nTPM)
- IGLV3-10: (tissue enhanced, 296.3 nTPM)
- IGLV3-19: (tissue enhanced, 958.6 nTPM)
- IGLV4-60: (tissue enhanced, 181.0 nTPM)
- IGLV4-69: (group enriched, 404.1 nTPM)
- IGLV5-37: (group enriched, 9.8 nTPM)
- IGLV5-45 (immunoglobulin lambda variable 5-45): (group enriched, 41.4 nTPM)
- IGLV5-48: (tissue enhanced, 3.1 nTPM)
- IGLV7-43: (tissue enhanced, 151.0 nTPM)
- IGLV7-46: (tissue enhanced, 374.3 nTPM)
- IGLV8-61 (immunoglobulin lambda variable 8-61): (tissue enhanced, 756.2 nTPM)
- IGSF23: (group enriched, 14.9 nTPM)
- IHH: (group enriched, 17.7 nTPM)
- IKZF3: (group enriched, 11.1 nTPM)
- IL17RE: (tissue enhanced, 19.6 nTPM)
- IL23R (interleukin 23 receptor): (tissue enhanced, 1.0 nTPM)
- IL2RG: (tissue enhanced, 109.3 nTPM)
- INAVA: (tissue enhanced, 52.2 nTPM)
- INPP5D: (tissue enhanced, 47.7 nTPM)
- INSL5: (tissue enriched, 115.3 nTPM)
- ISX: (tissue enriched, 35.2 nTPM)
- ITGAE: (tissue enhanced, 5.5 nTPM)
- ITLN1: (group enriched, 1172.6 nTPM)
- ITLN2: (tissue enriched, 384.4 nTPM)
- ITM2C: (tissue enhanced, 662.7 nTPM)
- ITPKA: (tissue enhanced, 17.0 nTPM)
- JCHAIN: (tissue enhanced, 7466.4 nTPM)
- KCNA3: (tissue enhanced, 1.9 nTPM)
- KCNE3 (potassium voltage-gated channel subfamily E regulatory subunit 3): (tissue enhanced, 66.2 nTPM)
- KCNH6: (tissue enhanced, 4.5 nTPM)
- KCNJ13: (group enriched, 85.9 nTPM)
- KCNK10 (potassium two pore domain channel subfamily K member 10): (tissue enhanced, 4.8 nTPM)
- KCNK5: (tissue enhanced, 33.3 nTPM)
- KCNMB1: (tissue enhanced, 76.1 nTPM)
- KCNQ4 (potassium voltage-gated channel subfamily Q member 4): (tissue enhanced, 3.7 nTPM)
- KHK: (group enriched, 119.0 nTPM)
- KLK15: (tissue enhanced, 2.1 nTPM)
- KLRC3: (group enriched, 1.2 nTPM)
- KRT19: (tissue enhanced, 737.0 nTPM)
- KRT20 (keratin 20): (tissue enriched, 609.5 nTPM)
- KRT8: (tissue enhanced, 1281.6 nTPM)
- L1CAM: (tissue enhanced, 47.5 nTPM)
- L1TD1: (group enriched, 5.0 nTPM)
- LBX2: (group enriched, 5.0 nTPM)
- LCN15 (lipocalin 15): (tissue enhanced, 11.2 nTPM)
- LCT: (tissue enriched, 212.7 nTPM)
- LEFTY1: (group enriched, 65.1 nTPM)
- LGALS2: (tissue enhanced, 186.3 nTPM)
- LGALS3: (tissue enhanced, 1118.6 nTPM)
- LGALS4: (tissue enriched, 1827.2 nTPM)
- LGALS9 (galectin 9): (tissue enhanced, 92.9 nTPM)
- LGALS9B: (tissue enhanced, 10.4 nTPM)
- LGALS9C: (tissue enhanced, 9.2 nTPM)
- LIMS2: (tissue enhanced, 473.9 nTPM)
- LIPH: (tissue enhanced, 35.4 nTPM)
- LMO3: (tissue enhanced, 67.4 nTPM)
- LMOD1: (tissue enhanced, 491.1 nTPM)
- LOC102723407: (tissue enhanced, 583.6 nTPM)
- LRATD1: (tissue enhanced, 38.4 nTPM)
- LRRC19: (group enriched, 33.9 nTPM)
- LRRC31 (leucine rich repeat containing 31): (tissue enhanced, 20.4 nTPM)
- LRRC66: (tissue enhanced, 20.8 nTPM)
- LRRC75A: (tissue enhanced, 44.6 nTPM)
- LTA: (group enriched, 1.8 nTPM)
- LTB: (group enriched, 61.7 nTPM)
- LTK: (tissue enhanced, 12.4 nTPM)
- LY75-CD302: (tissue enhanced, 1.7 nTPM)
- LY9: (tissue enhanced, 11.2 nTPM)
- LYNX1-SLURP2: (tissue enhanced, 6.4 nTPM)
- LYPD8: (tissue enriched, 202.5 nTPM)
- MAB21L2: (tissue enriched, 170.0 nTPM)
- MACC1: (tissue enhanced, 11.0 nTPM)
- MADCAM1: (tissue enhanced, 11.7 nTPM)
- MALL: (tissue enhanced, 221.6 nTPM)
- MALRD1: (tissue enriched, 29.3 nTPM)
- MAOA (monoamine oxidase A): (tissue enhanced, 206.3 nTPM)
- MAP2K6: (tissue enhanced, 29.8 nTPM)
- MAP4K1: (tissue enhanced, 28.3 nTPM)
- MARVELD3: (tissue enhanced, 31.2 nTPM)
- MCOLN2: (tissue enhanced, 14.1 nTPM)
- MEP1A: (tissue enriched, 440.6 nTPM)
- MEP1B: (tissue enriched, 342.8 nTPM)
- MGAM: (tissue enhanced, 82.5 nTPM)
- MGAM2 (maltase-glucoamylase 2 (putative)): (tissue enhanced, 5.5 nTPM)
- MGAT3: (tissue enhanced, 26.7 nTPM)
- MISP: (tissue enriched, 185.2 nTPM)
- MLN: (tissue enriched, 239.2 nTPM)
- MME: (tissue enhanced, 314.1 nTPM)
- MMP12: (tissue enhanced, 14.8 nTPM)
- MNX1: (group enriched, 6.8 nTPM)
- MOGAT2: (group enriched, 45.4 nTPM)
- MOGAT3: (group enriched, 22.9 nTPM)
- MRGPRF: (tissue enhanced, 162.2 nTPM)
- MS4A10: (tissue enriched, 80.7 nTPM)
- MS4A12: (tissue enriched, 238.8 nTPM)
- MS4A18: (group enriched, 17.6 nTPM)
- MS4A8 (membrane spanning 4-domains A8): (tissue enhanced, 186.2 nTPM)
- MST1R: (tissue enhanced, 18.2 nTPM)
- MTTP: (group enriched, 259.2 nTPM)
- MUC12: (tissue enriched, 63.6 nTPM)
- MUC13: (tissue enriched, 579.0 nTPM)
- MUC17: (tissue enriched, 41.4 nTPM)
- MUC2: (tissue enriched, 436.8 nTPM)
- MUC3A: (tissue enhanced, 39.4 nTPM)
- MUC4: (tissue enhanced, 31.2 nTPM)
- MUSK: (tissue enhanced, 2.7 nTPM)
- MYB: (group enriched, 24.9 nTPM)
- MYH11: (tissue enhanced, 3136.0 nTPM)
- MYH14 (myosin heavy chain 14): (tissue enhanced, 70.3 nTPM)
- MYL9: (tissue enhanced, 7656.8 nTPM)
- MYO15B: (tissue enhanced, 201.7 nTPM)
- MYO1A: (tissue enriched, 310.6 nTPM)
- MYO1D: (group enriched, 104.3 nTPM)
- MYO5B: (tissue enhanced, 58.3 nTPM)
- MYO7B: (tissue enriched, 73.9 nTPM)
- MYRFL: (tissue enriched, 21.6 nTPM)
- MZB1: (tissue enhanced, 84.5 nTPM)
- NAALADL1: (tissue enriched, 96.2 nTPM)
- NAGS: (group enriched, 14.9 nTPM)
- NAT2 (N-acetyltransferase 2): (group enriched, 31.5 nTPM)
- NAT8B: (group enriched, 46.4 nTPM)
- NBPF4: (tissue enhanced, 1.2 nTPM)
- NCAPH: (group enriched, 8.7 nTPM)
- NCR3: (tissue enhanced, 5.2 nTPM)
- NEUROG3: (group enriched, 2.4 nTPM)
- NHERF4: (group enriched, 18.2 nTPM)
- NHSL1: (tissue enhanced, 21.7 nTPM)
- NIBAN3: (group enriched, 17.1 nTPM)
- NKX2-3 (NK2 homeobox 3): (group enriched, 35.2 nTPM)
- NKX3-2: (tissue enriched, 21.5 nTPM)
- NKX6-3: (group enriched, 10.2 nTPM)
- NLRC3: (tissue enhanced, 6.1 nTPM)
- NLRP6: (tissue enriched, 37.8 nTPM)
- NOS2 (nitric oxide synthase 2): (group enriched, 19.6 nTPM)
- NOX1: (tissue enriched, 67.4 nTPM)
- NOXO1: (tissue enhanced, 8.1 nTPM)
- NPC1L1: (group enriched, 51.0 nTPM)
- NPY4R: (tissue enhanced, 5.6 nTPM)
- NPY4R2: (tissue enhanced, 1.6 nTPM)
- NR0B2 (nuclear receptor subfamily 0 group B member 2): (tissue enhanced, 72.2 nTPM)
- NR1H4: (tissue enhanced, 36.8 nTPM)
- NR1I2: (group enriched, 29.4 nTPM)
- NR5A2: (group enriched, 16.8 nTPM)
- NRARP: (tissue enhanced, 44.9 nTPM)
- NRP2: (tissue enhanced, 73.7 nTPM)
- NT5DC3: (tissue enhanced, 74.2 nTPM)
- NTS: (tissue enriched, 156.1 nTPM)
- NTSR1 (neurotensin receptor 1): (tissue enriched, 9.8 nTPM)
- NXPE1: (tissue enriched, 70.3 nTPM)
- NXPE2: (group enriched, 9.2 nTPM)
- NXPE4: (group enriched, 112.3 nTPM)
- OAT: (tissue enhanced, 736.4 nTPM)
- OLFM4: (tissue enhanced, 1220.0 nTPM)
- OMP: (tissue enhanced, 2.5 nTPM)
- ONECUT2: (tissue enhanced, 9.5 nTPM)
- OR51E2 (olfactory receptor family 51 subfamily E member 2): (group enriched, 9.2 nTPM)
- OTC: (group enriched, 105.7 nTPM)
- OTOGL: (group enriched, 1.5 nTPM)
- OTOP2: (group enriched, 18.8 nTPM)
- OTOP3: (tissue enriched, 74.9 nTPM)
- P2RX5: (tissue enhanced, 23.7 nTPM)
- P2RY4: (tissue enhanced, 2.1 nTPM)
- PARP15: (group enriched, 36.9 nTPM)
- PBLD: (group enriched, 160.8 nTPM)
- PCK2: (group enriched, 184.6 nTPM)
- PCSK5: (tissue enhanced, 24.4 nTPM)
- PDE9A: (tissue enhanced, 69.9 nTPM)
- PDLIM7: (tissue enhanced, 568.3 nTPM)
- PDSS1: (tissue enhanced, 18.0 nTPM)
- PDX1: (group enriched, 39.4 nTPM)
- PDZD7: (group enriched, 18.8 nTPM)
- PDZRN4: (tissue enhanced, 14.6 nTPM)
- PEPD: (tissue enhanced, 201.1 nTPM)
- PF4V1 (platelet factor 4 variant 1): (tissue enhanced, 1.6 nTPM)
- PGM5: (tissue enhanced, 231.1 nTPM)
- PHETA1: (tissue enhanced, 23.3 nTPM)
- PHGR1: (tissue enriched, 2480.9 nTPM)
- PHLPP2: (tissue enhanced, 20.7 nTPM)
- PHOX2B: (group enriched, 2.4 nTPM)
- PIGR: (tissue enhanced, 2479.3 nTPM)
- PIGZ: (tissue enhanced, 37.2 nTPM)
- PIM2: (tissue enhanced, 82.3 nTPM)
- PIRT: (tissue enhanced, 4.1 nTPM)
- PKIB: (tissue enhanced, 87.1 nTPM)
- PLA2G10: (tissue enhanced, 25.4 nTPM)
- PLA2G12B: (tissue enhanced, 31.1 nTPM)
- PLA2G2A: (tissue enhanced, 1417.0 nTPM)
- PLA2G2C: (tissue enriched, 3.2 nTPM)
- PLAAT2: (tissue enriched, 63.9 nTPM)
- PLAC8: (tissue enhanced, 221.2 nTPM)
- PLB1 (phospholipase B1): (tissue enriched, 36.7 nTPM)
- PLCB3: (tissue enhanced, 107.1 nTPM)
- PLEKHG6: (tissue enhanced, 37.7 nTPM)
- PLEKHO1: (tissue enhanced, 189.3 nTPM)
- PLEKHS1: (group enriched, 34.6 nTPM)
- PLS1: (tissue enriched, 296.8 nTPM)
- PLXNB3: (tissue enhanced, 56.5 nTPM)
- PNCK: (tissue enhanced, 78.2 nTPM)
- POF1B (POF1B actin binding protein): (tissue enhanced, 50.9 nTPM)
- POU2AF1: (group enriched, 41.3 nTPM)
- PPIAL4C: (tissue enhanced, 1.4 nTPM)
- PPIAL4G: (tissue enhanced, 1.6 nTPM)
- PPP1R14D (protein phosphatase 1 regulatory inhibitor subunit 14D): (tissue enriched, 104.5 nTPM)
- PRAC1: (group enriched, 192.7 nTPM)
- PRAC2: (group enriched, 9.0 nTPM)
- PRAP1 (proline rich acidic protein 1): (group enriched, 1069.3 nTPM)
- PRELID2: (tissue enhanced, 20.7 nTPM)
- PRIMA1 (proline rich membrane anchor 1): (tissue enhanced, 52.7 nTPM)
- PRKG2: (tissue enhanced, 12.9 nTPM)
- PRPH: (tissue enhanced, 30.8 nTPM)
- PRR15: (tissue enhanced, 76.2 nTPM)
- PRR15L: (tissue enhanced, 167.7 nTPM)
- PRR5L: (tissue enhanced, 32.5 nTPM)
- PSD: (tissue enhanced, 249.1 nTPM)
- PTCHD1: (tissue enhanced, 6.1 nTPM)
- PTGDR: (tissue enhanced, 7.4 nTPM)
- PTGDR2: (tissue enhanced, 8.0 nTPM)
- PTGR1: (tissue enhanced, 262.5 nTPM)
- PTGS1: (tissue enhanced, 102.0 nTPM)
- PTPRCAP: (group enriched, 112.6 nTPM)
- PTPRH: (tissue enhanced, 64.6 nTPM)
- PTPRO: (tissue enhanced, 25.2 nTPM)
- PTPRR: (tissue enhanced, 7.2 nTPM)
- PYY: (tissue enriched, 66.2 nTPM)
- R3HDML: (tissue enriched, 2.3 nTPM)
- RAB17: (tissue enhanced, 72.1 nTPM)
- RASAL3: (group enriched, 19.0 nTPM)
- RBFOX3: (group enriched, 81.6 nTPM)
- RBP2: (tissue enriched, 2547.7 nTPM)
- RBPMS2: (tissue enhanced, 138.0 nTPM)
- REEP6: (tissue enhanced, 204.5 nTPM)
- REG3A (regenerating family member 3 alpha): (group enriched, 6346.3 nTPM)
- REG4: (tissue enriched, 623.9 nTPM)
- REP15: (group enriched, 55.7 nTPM)
- RETNLB: (tissue enriched, 216.7 nTPM)
- RFX6: (group enriched, 2.1 nTPM)
- RNF128: (tissue enhanced, 58.4 nTPM)
- RNF186 (ring finger protein 186): (tissue enhanced, 123.3 nTPM)
- RNF43: (tissue enhanced, 21.4 nTPM)
- RSPO2: (tissue enhanced, 12.7 nTPM)
- RXFP4: (tissue enhanced, 1.8 nTPM)
- S100G: (tissue enriched, 223.9 nTPM)
- SACK1D: (tissue enhanced, 76.6 nTPM)
- SACK1E: (tissue enhanced, 30.9 nTPM)
- SAMD13: (tissue enhanced, 20.6 nTPM)
- SASH3: (group enriched, 34.2 nTPM)
- SATB2: (group enriched, 30.8 nTPM)
- SCIN (scinderin): (tissue enhanced, 43.6 nTPM)
- SCML4: (tissue enhanced, 9.5 nTPM)
- SCN7A: (tissue enhanced, 33.1 nTPM)
- SCNN1B: (tissue enhanced, 89.1 nTPM)
- SCT: (tissue enriched, 41.5 nTPM)
- SCTR: (group enriched, 25.0 nTPM)
- SDCBP2: (tissue enhanced, 128.8 nTPM)
- SEC16B: (tissue enhanced, 27.7 nTPM)
- SECTM1: (tissue enhanced, 85.0 nTPM)
- SELENBP1: (tissue enhanced, 509.4 nTPM)
- SELENOP: (group enriched, 1966.1 nTPM)
- SEMA4G: (tissue enhanced, 26.1 nTPM)
- SEMA6D: (tissue enhanced, 36.3 nTPM)
- SEPTIN1: (group enriched, 23.5 nTPM)
- SH2D6: (group enriched, 2.8 nTPM)
- SH2D7: (group enriched, 2.2 nTPM)
- SHISAL2A: (tissue enhanced, 2.9 nTPM)
- SI: (tissue enriched, 513.4 nTPM)
- SIAE: (tissue enhanced, 98.0 nTPM)
- SIGLEC12: (group enriched, 4.3 nTPM)
- SIGLEC15: (tissue enhanced, 2.8 nTPM)
- SLAMF7: (tissue enhanced, 30.5 nTPM)
- SLC10A2: (tissue enriched, 89.4 nTPM)
- SLC10A5: (tissue enhanced, 3.7 nTPM)
- SLC13A2: (group enriched, 121.8 nTPM)
- SLC15A1: (tissue enriched, 191.1 nTPM)
- SLC17A4 (solute carrier family 17 member 4): (group enriched, 30.0 nTPM)
- SLC17A8: (tissue enhanced, 4.9 nTPM)
- SLC1A1: (tissue enhanced, 60.9 nTPM)
- SLC23A1: (group enriched, 61.5 nTPM)
- SLC23A3: (group enriched, 17.3 nTPM)
- SLC25A15: (tissue enhanced, 35.4 nTPM)
- SLC25A34: (group enriched, 13.0 nTPM)
- SLC26A2: (tissue enriched, 198.2 nTPM)
- SLC26A3: (tissue enriched, 1050.9 nTPM)
- SLC28A1: (group enriched, 46.2 nTPM)
- SLC28A2: (tissue enriched, 86.9 nTPM)
- SLC2A5: (tissue enhanced, 102.6 nTPM)
- SLC2A7: (tissue enriched, 2.3 nTPM)
- SLC30A10 (solute carrier family 30 member 10): (group enriched, 23.1 nTPM)
- SLC34A3: (tissue enhanced, 9.1 nTPM)
- SLC35G1: (tissue enriched, 64.4 nTPM)
- SLC37A1: (tissue enhanced, 43.1 nTPM)
- SLC39A4 (solute carrier family 39 member 4): (tissue enriched, 82.8 nTPM)
- SLC39A5: (group enriched, 223.1 nTPM)
- SLC3A1: (tissue enhanced, 128.1 nTPM)
- SLC44A4: (tissue enhanced, 123.7 nTPM)
- SLC46A1: (tissue enhanced, 88.2 nTPM)
- SLC46A3: (tissue enhanced, 71.5 nTPM)
- SLC4A7: (tissue enhanced, 53.6 nTPM)
- SLC51A: (group enriched, 60.7 nTPM)
- SLC51B: (tissue enhanced, 100.8 nTPM)
- SLC52A1 (solute carrier family 52 member 1): (group enriched, 33.6 nTPM)
- SLC52A3: (tissue enhanced, 18.1 nTPM)
- SLC5A1: (tissue enriched, 497.5 nTPM)
- SLC5A12: (tissue enhanced, 28.2 nTPM)
- SLC5A4: (tissue enriched, 18.6 nTPM)
- SLC5A7: (tissue enhanced, 2.6 nTPM)
- SLC5A9: (tissue enriched, 40.9 nTPM)
- SLC67A1 (solute carrier family 67 member 1): (tissue enhanced, 48.1 nTPM)
- SLC6A19: (group enriched, 134.2 nTPM)
- SLC6A20: (group enriched, 23.8 nTPM)
- SLC6A4: (group enriched, 38.0 nTPM)
- SLC7A7: (tissue enhanced, 113.9 nTPM)
- SLC7A9: (group enriched, 122.3 nTPM)
- SLC9A2: (tissue enhanced, 19.4 nTPM)
- SLC9A3: (tissue enhanced, 88.4 nTPM)
- SLX1B: (tissue enhanced, 42.5 nTPM)
- SMIM22 (small integral membrane protein 22): (tissue enhanced, 178.3 nTPM)
- SMIM24: (group enriched, 708.4 nTPM)
- SMIM28: (tissue enriched, 2.5 nTPM)
- SMIM31: (tissue enhanced, 23.1 nTPM)
- SMIM32: (group enriched, 12.1 nTPM)
- SMIM33: (tissue enhanced, 3.4 nTPM)
- SMIM44: (group enriched, 12.7 nTPM)
- SMPD3: (tissue enhanced, 57.9 nTPM)
- SMPDL3B: (tissue enhanced, 22.6 nTPM)
- SMTN: (tissue enhanced, 828.4 nTPM)
- SOAT2: (tissue enriched, 18.3 nTPM)
- SOWAHA: (group enriched, 37.0 nTPM)
- SOWAHD: (tissue enhanced, 3.8 nTPM)
- SP140 (SP140 nuclear body protein): (group enriched, 14.5 nTPM)
- SPEG: (tissue enhanced, 169.5 nTPM)
- SPIB: (group enriched, 25.2 nTPM)
- SPINK4: (tissue enriched, 914.5 nTPM)
- SQOR: (tissue enhanced, 196.7 nTPM)
- SRI: (tissue enhanced, 529.7 nTPM)
- SST: (group enriched, 363.7 nTPM)
- SSTR1: (tissue enhanced, 13.0 nTPM)
- SSUH2: (tissue enhanced, 6.2 nTPM)
- ST14: (tissue enhanced, 136.4 nTPM)
- ST6GALNAC1: (tissue enhanced, 183.8 nTPM)
- STUM: (group enriched, 15.2 nTPM)
- STX19: (tissue enhanced, 12.6 nTPM)
- STYK1: (tissue enhanced, 16.0 nTPM)
- SULT1A1: (tissue enhanced, 105.1 nTPM)
- SULT1A2: (group enriched, 49.1 nTPM)
- SULT1A3: (tissue enriched, 225.7 nTPM)
- SULT1A4: (tissue enhanced, 27.3 nTPM)
- SULT1B1: (tissue enhanced, 93.3 nTPM)
- SULT1E1: (tissue enhanced, 25.8 nTPM)
- SYNM: (tissue enhanced, 563.8 nTPM)
- SYTL2: (tissue enhanced, 68.5 nTPM)
- TACR2: (tissue enhanced, 134.1 nTPM)
- TAGLN: (tissue enhanced, 8800.4 nTPM)
- TBC1D10C: (group enriched, 29.7 nTPM)
- TBX10: (tissue enriched, 7.9 nTPM)
- TDP2: (tissue enhanced, 172.6 nTPM)
- TFF3: (group enriched, 509.9 nTPM)
- TGFB1I1: (tissue enhanced, 251.1 nTPM)
- TIPE1: (tissue enhanced, 29.3 nTPM)
- TJP3: (tissue enhanced, 40.5 nTPM)
- TKFC: (tissue enhanced, 181.3 nTPM)
- TLDC2 (TBC/LysM-associated domain containing 2): (tissue enhanced, 17.4 nTPM)
- TM4SF20: (tissue enriched, 251.2 nTPM)
- TM4SF4: (group enriched, 611.2 nTPM)
- TM4SF5: (group enriched, 164.2 nTPM)
- TM6SF2 (transmembrane 6 superfamily member 2): (group enriched, 71.1 nTPM)
- TMC5: (tissue enhanced, 50.3 nTPM)
- TMC8: (group enriched, 48.4 nTPM)
- TMEM139: (tissue enhanced, 31.8 nTPM)
- TMEM150B: (tissue enriched, 60.2 nTPM)
- TMEM171: (group enriched, 33.4 nTPM)
- TMEM229A: (tissue enhanced, 7.9 nTPM)
- TMEM236: (tissue enriched, 31.5 nTPM)
- TMEM238L: (group enriched, 35.1 nTPM)
- TMEM252: (group enriched, 20.7 nTPM)
- TMEM253: (tissue enriched, 91.3 nTPM)
- TMEM35A: (tissue enhanced, 37.3 nTPM)
- TMEM45B: (tissue enhanced, 128.3 nTPM)
- TMEM54: (tissue enhanced, 242.6 nTPM)
- TMEM82 (transmembrane protein 82): (tissue enhanced, 22.9 nTPM)
- TMEM92 (transmembrane protein 92): (tissue enhanced, 17.9 nTPM)
- TMIGD1: (tissue enriched, 132.3 nTPM)
- TMPRSS15: (tissue enriched, 921.9 nTPM)
- TMPRSS4: (tissue enhanced, 40.8 nTPM)
- TMSB4Y: (tissue enhanced, 6.2 nTPM)
- TNFRSF11A: (tissue enhanced, 28.5 nTPM)
- TNFRSF13B: (group enriched, 16.7 nTPM)
- TNFRSF13C: (group enriched, 31.4 nTPM)
- TNFRSF17: (tissue enhanced, 27.3 nTPM)
- TNFSF15: (tissue enhanced, 8.9 nTPM)
- TOX3: (tissue enhanced, 16.8 nTPM)
- TPH1: (group enriched, 18.6 nTPM)
- TPK1: (tissue enhanced, 13.1 nTPM)
- TPSG1: (tissue enriched, 13.6 nTPM)
- TRABD2A: (group enriched, 40.2 nTPM)
- TRAJ16: (group enriched, 5.4 nTPM)
- TRAJ20: (group enriched, 4.2 nTPM)
- TRAJ21 (T cell receptor alpha joining 21): (group enriched, 6.5 nTPM)
- TRAJ27: (tissue enhanced, 8.0 nTPM)
- TRAJ33: (group enriched, 8.4 nTPM)
- TRAJ34 (T cell receptor alpha joining 34): (tissue enhanced, 4.8 nTPM)
- TRAJ5: (tissue enhanced, 9.3 nTPM)
- TRAJ54 (T cell receptor alpha joining 54): (tissue enhanced, 4.0 nTPM)
- TRAJ56: (tissue enhanced, 3.0 nTPM)
- TRAJ57: (group enriched, 5.1 nTPM)
- TRBC2: (group enriched, 107.2 nTPM)
- TRBJ2-2P: (tissue enhanced, 11.5 nTPM)
- TRBJ2-5: (group enriched, 4.3 nTPM)
- TRBJ2-6: (tissue enhanced, 9.7 nTPM)
- TRBJ2-7: (tissue enhanced, 33.5 nTPM)
- TRDJ4: (tissue enhanced, 5.6 nTPM)
- TREH: (tissue enriched, 62.4 nTPM)
- TRIM15: (group enriched, 16.0 nTPM)
- TRIM31: (group enriched, 20.7 nTPM)
- TRIM40 (tripartite motif containing 40): (group enriched, 2.9 nTPM)
- TRPA1: (tissue enhanced, 8.6 nTPM)
- TRPM5: (tissue enhanced, 3.1 nTPM)
- TRPM6: (tissue enriched, 15.6 nTPM)
- TRPV3: (group enriched, 4.9 nTPM)
- TSPAN1: (tissue enhanced, 556.4 nTPM)
- TSPAN11: (tissue enhanced, 22.7 nTPM)
- TSPAN2: (tissue enhanced, 48.1 nTPM)
- TSPAN8: (tissue enhanced, 891.6 nTPM)
- TUBAL3: (tissue enriched, 26.6 nTPM)
- UCN3: (group enriched, 8.2 nTPM)
- UGT1A1: (group enriched, 189.0 nTPM)
- UGT1A10: (tissue enhanced, 74.5 nTPM)
- UGT1A5 (UDP glucuronosyltransferase family 1 member A5): (tissue enhanced, 8.3 nTPM)
- UGT1A8: (tissue enhanced, 14.9 nTPM)
- UGT2A3: (group enriched, 29.6 nTPM)
- UGT2B17: (group enriched, 357.0 nTPM)
- UNC5CL (unc-5 family C-terminal like): (group enriched, 34.9 nTPM)
- UNC5D: (tissue enhanced, 5.6 nTPM)
- UNC93A: (group enriched, 9.0 nTPM)
- URAD: (tissue enriched, 22.6 nTPM)
- USH1C: (tissue enhanced, 92.0 nTPM)
- UTS2B (urotensin 2B): (tissue enhanced, 3.2 nTPM)
- VIL1 (villin 1): (tissue enriched, 410.7 nTPM)
- VILL: (group enriched, 51.7 nTPM)
- VIP: (tissue enhanced, 67.6 nTPM)
- VNN1: (group enriched, 128.3 nTPM)
- VPREB3: (tissue enhanced, 74.4 nTPM)
- WDR49: (tissue enhanced, 4.2 nTPM)
- WNT9A: (tissue enhanced, 17.6 nTPM)
- XDH: (group enriched, 46.6 nTPM)
- XK: (tissue enhanced, 11.4 nTPM)
- XKR4 (XK related 4): (tissue enhanced, 1.7 nTPM)
- XKR9: (tissue enhanced, 5.0 nTPM)
- XPNPEP2: (group enriched, 156.9 nTPM)
- ZC3H12D: (group enriched, 4.4 nTPM)
- ZG16: (tissue enriched, 449.0 nTPM)
- ZNF488: (group enriched, 21.1 nTPM)
- ZNF511-PRAP1: (tissue enhanced, 4.5 nTPM)

Gene class: Elevated expression in intestine (tissue)
